Transcription factor: BAZ2A (bromodomain adjacent to zinc finger domain 2A)
Species: Homo sapiens
Database: ChEA3 tissue library, all tissues
Content: genes co-expressed with the factor in samples of this tissue

Co-expressed genes (300):
SRRM2, ACIN1, ATXN2L, PBX2, SRCAP, KDM2A, PRRC2A, SF1, KDM5C, LENG8, KMT2B, SUPT6H, KMT2D, EP300, FBRS, POM121, HNRNPUL1, TRAPPC10, UBR4, TRRAP, MLLT6, DNM2, SEC16A, PRR12, POLR2A,
CREBBP, HCFC1, CIC, TCF20, ZNF592, PRPF8, SETD1B, BRD2, UPF1, REXO1, KHNYN, CNOT3, DENND4B, BAG6, ZSWIM8, GRK2, GCN1, PCNX3, SEPTIN9, NBEAL2, KLF13, RNF44, EP400, NUP210, SETD1A,
ADAR, SNRNP200, NUMA1, MARK2, CRTC2, PACS1, SYMPK, HTT, POM121C, SMCR8, CMTR1, HUWE1, CPSF7, MINK1, PPP6R1, SP1, CSNK1G2, DIAPH1, LDB1, KHSRP, U2AF2, CLASRP, ASXL1, MYO9B, PLCG1,
RAPGEF1, PRRC2B, ILF3, ANKRD52, ZMIZ2, ELF4, ANAPC2, HNRNPL, DDX17, ATXN1L, ARHGEF1, FUS, PHRF1, FAM193B, HIRA, XAB2, ATXN7L3, ABCA7, INPPL1, DCAF15, KDM3B, NOP9, WNK1, DIDO1, SREBF2,
ARHGEF2, ISY1-RAB43, WASH5P, CCDC88C, NCOR2, SMG5, EHBP1L1, ARID1A, STAT6, MCM3AP, SNRNP70, SMG7, LRCH4, BCL9L, DOT1L, GAK, GLYR1, CYTH1, TAF15, GANAB, SBF1, ATG2A, TMEM259, CNOT1, CABIN1,
BLTP2, MOGS, SUN2, USP19, PTBP1, UBTF, AP3D1, LARP1, SF3A1, HNRNPUL2, EEF2, PTPN23, TYK2, HNRNPA3, RERE, TAOK2, MDC1, TET3, CHD3, DDX39B, SUPT5H, CHD4, NLRC5, CCAR2, KDM4B,
FMNL1, MED15, GTPBP1, GATAD2A, DHX38, ZNF609, HDAC7, MAML1, MTA1, UBN1, SPEN, INTS1, MKNK2, ULK1, TMC6, WDTC1, ABCC1, SKI, MBD6, EML3, NDOR1, ENGASE, MAPKAPK2, PATL1, QSOX2,
SMARCD1, TMEM63A, TEP1, CHERP, KDM6B, WDR26, TGOLN2, PHF12, PKD1P1, IGF2R, AKNA, TRIM25, EIF4G1, ARAP1, SYVN1, SYNGAP1, CSK, UBP1, USP36, TNRC18, HECTD4, RBM33, STRN4, RP11-958N24.1, ERF,
MED13L, MED12, STAT5B, DVL3, MYH9, CARMIL2, PIEZO1, MGRN1, MEF2D, ZC3H7B, ATP2A3, SBNO2, CAPN15, SIN3B, ZNF865, MCL1, CTDSP2, CPSF1, MAPK8IP3, ANKRD11, RAVER1, USP7, CARM1, FAM53B, SH3BP1,
ZDHHC5, DLST, SCAF1, TATDN2, GBF1, CRAMP1, RAB35, ARHGAP45, DDX42, CIZ1, FBRSL1, PPP1R9B, NUP153, GNB1, MED25, SART1, TCF3, TLN1, TRIP12, NLRP1, WDR81, ZNF316, PRKCSH, SF3A2, INCENP,
CICP14, RP11-1212A22.1, RP11-206L10.2, SEC24C, TGFB1, PABPC1, ZNF777, XPO6, AKAP8L, DGKD, MSL1, GRK6, PTK2B, CARD11, RAI1, NOP53, DAZAP1, AKT1, HDGF, ARHGEF18, CDK12, PIK3CD, ATN1, MAP2K7, PRPF19,
NADK, NEURL4, TRIM28, SMAP2, AKT2, RPL23AP42, GTPBP2, RP11-488L18.4, PRMT2IP, SRRT, ITPR3, RNF213, LASP1, ADCY7, MAN2C1, SZRD1, SLC9A8, TNK2, MARF1, AXIN1, STK40, PI4KA, WDR82, ARHGAP4, ILRUN
